# HP_CELLULITIS

Organism: Homo sapiens
Source: MSigDB 2026.2.Hs, Human Phenotype Ontology

Cellulitis. A bacterial infection and inflammation of the skin und subcutaneous tissues. []

Members (52):
- IL2RA (interleukin 2 receptor subunit alpha)
- FLT3LG (fms related receptor tyrosine kinase 3 ligand)
- SHANK3 (SH3 and multiple ankyrin repeat domains 3)
- NCF1 (neutrophil cytosolic factor 1)
- SLC35A1 (solute carrier family 35 member A1)
- GFI1 (growth factor independent 1 transcriptional repressor)
- IGLL1 (immunoglobulin lambda like polypeptide 1)
- EPHB4 (EPH receptor B4)
- TNFRSF1A (TNF receptor superfamily member 1A)
- CD79A (CD79a molecule)
- RAC2 (Rac family small GTPase 2)
- CXCR4 (C-X-C motif chemokine receptor 4)
- PIK3R1 (phosphoinositide-3-kinase regulatory subunit 1)
- ELANE (elastase, neutrophil expressed)
- SRP19 (signal recognition particle 19)
- ARPC1B (actin related protein 2/3 complex subunit 1B)
- PLCG2 (phospholipase C gamma 2)
- IL6R (interleukin 6 receptor)
- STAT3 (signal transducer and activator of transcription 3)
- PHEX (phosphate regulating endopeptidase X-linked)
- CYBB (cytochrome b-245 beta chain)
- COL1A1 (collagen type I alpha 1 chain)
- TCF3 (transcription factor 3)
- SLC35C1 (solute carrier family 35 member C1)
- VEGFC (vascular endothelial growth factor C)
- LRRC8A (leucine rich repeat containing 8 VRAC subunit A)
- TCIRG1 (T cell immune regulator 1, ATPase H+ transporting V0 subunit a3)
- FOXC2 (forkhead box C2)
- IGHM (immunoglobulin heavy constant mu)
- RFX5 (regulatory factor X5)
- CD79B (CD79b molecule)
- PIK3CA (phosphatidylinositol-4,5-bisphosphate 3-kinase catalytic subunit alpha)
- MPEG1 (macrophage expressed 1)
- NCF2 (neutrophil cytosolic factor 2)
- IKBKG (inhibitor of nuclear factor kappa B kinase regulatory subunit gamma)
- CLPB (ClpB family mitochondrial disaggregase)
- COPZ1 (coat protein complex I subunit zeta 1)
- BLNK (B cell linker)
- SPINK5 (serine peptidase inhibitor Kazal type 5)
- PIEZO1 (piezo type mechanosensitive ion channel component 1 (Er blood group))
- GATA2 (GATA binding protein 2)
- GJC2 (gap junction protein gamma 2)
- BTK (Bruton tyrosine kinase)
- AEBP1 (AE binding protein 1)
- AGGF1 (angiogenic factor with G-patch and FHA domains 1)
- CYBA (cytochrome b-245 alpha chain)
- FLT4 (fms related receptor tyrosine kinase 4)
- LMNA (lamin A/C)
- PSTPIP1 (proline-serine-threonine phosphatase interacting protein 1)
- SPI1 (Spi-1 proto-oncogene)
- PIK3CD (phosphatidylinositol-4,5-bisphosphate 3-kinase catalytic subunit delta)
- KIF11 (kinesin family member 11)

Exact source: HP:0100658
